Gene set: muscle excess WBPhenotype:0000715
Species: Caenorhabditis elegans
Database: WormEnrichr library RNAi Phenotypes WormBase 2018
Set type: genes associated with a phenotype

Genes (10):
pal-1, sknr-1, clec-178, mex-3, dpl-1, spn-4, skn-1, mex-5, mex-6, wrm-1
